Organism: Drosophila melanogaster
Source: FlyEnrichr library GO Biological Process GeneRIF Predicted zscore
Set type: genes predicted for the term from their co-expression with genes already linked to it

Genes (63):
Arp2 ATP8B Best1 BicD C1GalTA CG3632 CG42637 Cip4 Clamp CycD dl Ephrin Esyt2 GM130 Gos28 gus ham Hip14 iav Indy Ir25a Ir76b Ire1 krz l(2)gd1
lqfR Mcm10 Mctp mnd mol myo Myo31DF Nedd4 nes Or42b Or47b Or65a Or92a Orco OSCP1 p38a pes Pi3K92E pim Pld Prestin sage sau schlank Sirt1
Snap24 Snmp1 ss sstn Stat92E STUB1 Su(dx) subdued Tak1 Tl Trpml vtd wol

Set: regulation of response to drug (GO:2001023)
